Organism: Mus musculus
Source: Rat Genome Database Pathway Ontology annotations
Evidence codes: IMP mutant phenotype

Genes annotated directly (1):
- Slc6a4 (solute carrier family 6 (neurotransmitter transporter, serotonin), member 4): IMP PMID:19747920

Pathway: pathogenic Escherichia coli infection pathway
The pathogenic Escherichia coli strains EPEC and EHEC (enteropathogenic and enterohemorrhagic E. coli, respectively) can cause severe food poisoning in humans. The non-pathogenic strains are part of the gut normal flora with beneficial contributions for the host.
Identifier: PW:0001041
Synonyms: pathogenic E. coli infection pathway
Parent terms: is a infectious disease pathway
